# metanephros (part 6 of 13)

Organism: Mus musculus
Source: Alliance of Genome Resources curated wild-type expression
Aspect: anatomical structure
Further genes annotated only to more specific terms: 915

Genes expressed here, continued:
- H1f10: (TS28, knock-in reporter) PMID:24194600; (TS23, RNA in situ) PMID:21267068
- H1f3 (H1.3 linker histone, cluster member): (TS23, RT-PCR) PMID:24003036
- H2-Ab1: (TS23, RNA in situ) PMID:28705898; (TS28, RT-PCR) PMID:31202927
- H2-D1: (TS28, RT-PCR); (TS28, RT-PCR) PMID:18416856
- H2-DMa: (TS28, RT-PCR)
- H2-DMb1: (TS28, RT-PCR)
- H2-K1: (TS28, RT-PCR) PMID:18416856; (TS28, RT-PCR) PMID:15112104
- H2-M2: (TS28, RT-PCR) PMID:18416856
- H2-M3: (TS28, RT-PCR) PMID:18416856
- H2-Oa: (TS23, RNA in situ) PMID:21267068
- H2-Ob: (TS28, northern) PMID:8774363
- H2-Q: (TS28, northern) PMID:12051830
- H2-Q1: (TS28, RT-PCR) PMID:18416856
- H2-Q10: (TS28, RT-PCR) PMID:18416856
- H2-Q2: (TS28, RT-PCR) PMID:18416856
- H2-Q4: (TS28, RT-PCR) PMID:18416856
- H2-Q5: (TS28, RT-PCR) PMID:18416856
- H2-Q6: (TS28, RT-PCR) PMID:18416856
- H2-Q7: (TS28, RT-PCR) PMID:18416856
- H2-T11-ps: (TS25, RNA in situ); (TS28, RT-PCR) PMID:18416856; 2 more
- H2-T22: (TS28, RT-PCR) PMID:18416856
- H2-T23: (TS28, RT-PCR) PMID:18416856
- H2-T24: (TS28, RT-PCR) PMID:18416856
- H2-T27: (TS28, RT-PCR) PMID:18416856
- H2ax: (TS22, immunohistochemistry) PMID:24440154
- H2az1: (TS28, RT-PCR) PMID:28663368; (TS28, RT-PCR) PMID:23904512
- H2az2: (TS23, RNA in situ) PMID:21267068
- H2bc4: (TS28, RT-PCR) PMID:12466854; (TS22, RNA in situ) PMID:14681479
- H3c2: (TS28, RT-PCR) PMID:26159997
- H3c6: (TS28, RT-PCR) PMID:26159997
- H3f3a: (TS28, RT-PCR) PMID:26159997; (TS28, northern) PMID:9415489; 2 more
- H3f3b: (TS28, knock-in reporter) PMID:24194600; (TS28, RT-PCR) PMID:26159997
- H4c1: (TS28, RT-PCR) PMID:21605641; (TS27, RT-PCR) PMID:21605641
- H4c11 (H4 clustered histone 11): (TS28, RT-PCR) PMID:21605641; (TS27, RT-PCR) PMID:21605641
- H4c12: (TS28, RT-PCR) PMID:21605641; (TS27, RT-PCR) PMID:21605641
- H4c14: (TS27, RT-PCR) PMID:21605641; (TS28, RT-PCR) PMID:21605641
- H4c16: (TS28, RT-PCR) PMID:21605641; (TS27, RT-PCR) PMID:21605641
- H4c17: (TS28, RT-PCR) PMID:21605641; (TS27, RT-PCR) PMID:21605641
- H4c2: (TS27, RT-PCR) PMID:21605641; (TS28, RT-PCR) PMID:21605641
- H4c3: (TS27, RT-PCR) PMID:21605641; (TS28, RT-PCR) PMID:21605641
- H4c4: (TS28, RT-PCR) PMID:21605641; (TS27, RT-PCR) PMID:21605641
- H4c6: (TS27, RT-PCR) PMID:21605641; (TS28, RT-PCR) PMID:21605641
- H4c8: (TS28, RT-PCR) PMID:21605641; (TS27, RT-PCR) PMID:21605641
- H4c9: (TS28, RT-PCR) PMID:21605641; (TS27, RT-PCR) PMID:21605641
- Haao: (TS28, knock-in reporter) PMID:24194600
- Hacd1: (TS28, RT-PCR) PMID:26160855; (TS28, northern) PMID:10644438
- Hacd3: (TS28, RT-PCR) PMID:17431699; (TS21, RT-PCR) PMID:17431699
- Hacl1: (TS28, knock-in reporter) PMID:24194600
- Hadh: (TS22, RNA in situ) PMID:14681479; (TS28, RT-PCR)
- Hadha: (TS22, RNA in situ) PMID:14681479
- Hagh: (TS22, RNA in situ) PMID:14681479
- Hamp: (TS28, RNA in situ) PMID:18664504
- Hand1: (TS23, RNA in situ)
- Hao2: (TS22, RNA in situ) PMID:14681479; (TS23, RNA in situ) PMID:21267068
- Hap1: (TS22, RNA in situ) PMID:14681479
- Hapln1: (TS28, knock-in reporter) PMID:24194600; (TS22, RNA in situ) PMID:25369991; 3 more
- Hars1: (TS22, RNA in situ) PMID:14681479; (TS28, RT-PCR)
- Has2: (TS22, RNA in situ) PMID:14681479
- Has3: (TS23, RNA in situ) PMID:21267068
- Haus6 (HAUS augmin-like complex, subunit 6): (TS22, RNA in situ) PMID:14681479
- Havcr1: (TS27, RT-PCR) PMID:27296697; (TS28, RT-PCR) PMID:41507385
- Hba: (TS28, northern) PMID:8838797
- Hba-a1: (TS26, RT-PCR) PMID:40247090
- Hbb: (TS28, northern) PMID:9887097
- Hbb-bh1: (TS21, RNA in situ)
- Hbb-bh2: (TS28, knock-in reporter) PMID:24194600
- Hbb-y: (TS21, RNA in situ)
- Hbegf: (TS22, RNA in situ) PMID:15965977; (TS28, northern) PMID:20530548
- Hbp1: (TS23, RNA in situ) PMID:21267068
- Hbq1a: (TS28, knock-in reporter) PMID:24194600
- Hbs1l: (TS28, western) PMID:30707697
- Hc: (TS28, knock-in reporter) PMID:24194600
- Hccs: (TS28, RT-PCR)
- Hck: (TS19, RT-PCR) PMID:23616926; (TS28, RT-PCR) PMID:23616926; 1 more
- Hcrtr1: (TS28, RT-PCR); (TS28, RT-PCR) PMID:15256537
- Hcrtr2: (TS28, RT-PCR) PMID:15256537
- Hdac1: (TS21, RNA in situ) PMID:20979029
- Hdac10: (TS28, knock-in reporter) PMID:24194600; (TS28, northern) PMID:11677242
- Hdac3: (TS21, RNA in situ) PMID:20979029
- Hdac6 (histone deacetylase 6): (TS28, western) PMID:21791548
- Hdac9: (TS25, RT-PCR) PMID:21518438; (TS28, northern) PMID:11390982
- Hdc: (TS28, RT-PCR) PMID:27914912; (TS23, RNA in situ); 3 more
- Hddc3: (TS28, knock-in reporter) PMID:24194600
- Hdgf (heparin binding growth factor): (TS28, western) PMID:18570251
- Hdgfl3: (TS20, RNA in situ); (TS23, RNA in situ)
- Hdlbp: (TS21, RNA in situ)
- Heatr1: (TS23, RNA in situ) PMID:21267068
- Hectd1: (TS28, RT-PCR) PMID:31301385
- Heg1: (TS28, knock-in reporter) PMID:24194600
- Hemgn: (TS28, knock-in reporter) PMID:24194600
- Hemk2: (TS28, RT-PCR) PMID:12466854
- Hephl1: (TS28, RT-PCR) PMID:20685892
- Herc2: (TS28, knock-in reporter) PMID:27528230; (TS28, western) PMID:27528230; 1 more
- Herpud2: (TS28, knock-in reporter) PMID:24194600
- Hes1: (TS23, RNA in situ) PMID:21267068
- Hes3: (TS22, RNA in situ) PMID:9152013; (TS22, RNA in situ) PMID:14681479
- Hes5: (TS23, RNA in situ) PMID:21267068
- Hes6: (TS22, RNA in situ) PMID:14681479; (TS25, northern) PMID:10851137
- Hexb: (TS28, northern) PMID:7918686; (TS28, knock-in reporter) PMID:24194600
- Hexim1: (TS23, western) PMID:17459355; (TS25, western) PMID:17459355; 2 more
- Hey1: (TS22, RT-PCR) PMID:22432025; (TS20, RT-PCR) PMID:22432025; 5 more
- Hey2: (TS28, northern) PMID:10692439; (TS28, northern) PMID:10860664; 2 more
- Heyl: (TS23, RNA in situ) PMID:10588864; (TS23, RNA in situ); 3 more
- Hgd: (TS22, RNA in situ) PMID:14681479
- Hgf: (TS20, RT-PCR) PMID:7822413; (TS22, RT-PCR) PMID:7822413; 19 more
- Hgfac: (TS20, immunohistochemistry) PMID:11032833
- Hgs: (TS28, western) PMID:26115514; (TS28, northern) PMID:7565774; 1 more
- Hhex: (TS23, RNA in situ) PMID:21386911; (TS23, RNA in situ); 1 more
- Hhip: (TS23, RNA in situ) PMID:19000842; (TS28, RT-PCR) PMID:31202927
- Hibadh: (TS28, knock-in reporter) PMID:24194600
- Hic1: (TS22, RNA in situ) PMID:10072440; (TS20, RNA in situ) PMID:10072440; 4 more
- Hif1a: (TS23, northern) PMID:11914036; (TS28, northern) PMID:9368100; 9 more
- Hif1an: (TS28, western) PMID:20399150
- Higd2a: (TS28, knock-in reporter) PMID:24194600
- Hikeshi: (TS28, RT-PCR) PMID:16157679; (TS23, immunohistochemistry) PMID:16157679
- Hinfp (histone H4 transcription factor): (TS28, RT-PCR) PMID:21605641; (TS27, RT-PCR) PMID:21605641
- Hint1: (TS28, western) PMID:9770345
- Hint2: (TS28, RT-PCR) PMID:12748294
- Hint3: (TS28, RT-PCR) PMID:12748294
- Hip1r: (TS28, western) PMID:10613908; (TS28, northern) PMID:10613908; 1 more
- Hipk2 (homeodomain interacting protein kinase 2): (TS28, RT-PCR) PMID:11798164; (TS26, RNA in situ); 2 more
- Hipk4: (TS28, knock-in reporter) PMID:24194600
- Hira: (TS28, northern) PMID:9063745; (TS28, RT-PCR) PMID:9063745; 2 more
- Hirip3: (TS28, knock-in reporter) PMID:24194600
- Hivep1: (TS27, northern) PMID:10825206
- Hjv: (TS28, knock-in reporter) PMID:24194600
- Hk1: (TS28, RT-PCR) PMID:32152094; (TS28, western) PMID:32152094; 3 more
- Hk2 (hexokinase 2): (TS26, RT-PCR) PMID:32152094; (TS28, western) PMID:32152094; 4 more
- Hk3: (TS22, RNA in situ) PMID:17626619
- Hkdc1: (TS22, RNA in situ) PMID:14681479
- Hlcs: (TS28, RT-PCR) PMID:12466854
- Hltf: (TS28, knock-in reporter) PMID:22452792; (TS24, knock-in reporter) PMID:22452792
- Hlx: (TS28, RNase protection) PMID:1672660
- Hmbs: (TS28, knock-in reporter) PMID:24194600; (TS22, RNA in situ) PMID:14681479
- Hmces (5-hydroxymethylcytosine (hmC) binding, ES cell specific): (TS28, RT-PCR) PMID:29020633
- Hmcn1: (TS22, RNA in situ) PMID:34504132
- Hmg20b: (TS28, northern) PMID:10486208
- Hmga1: (TS28, knock-in reporter) PMID:24194600; (TS27, northern) PMID:10767541; 4 more
- Hmga1b: (TS26, RNA in situ)
- Hmga2: (TS22, immunohistochemistry) PMID:30654938; (TS20, RNA in situ) PMID:9824208; 4 more
- Hmgb1: (TS28, northern) PMID:9767109; (TS28, RT-PCR) PMID:9767109
- Hmgb2: (TS23, RNA in situ) PMID:21267068
- Hmgcs1: (TS22, RNA in situ) PMID:14681479
- Hmgn1: (TS22, RNA in situ) PMID:12466854; (TS22, RNA in situ) PMID:14681479; 2 more
- Hmgn2: (TS22, northern) PMID:11683498; (TS28, northern) PMID:9727833; 5 more
- Hmgn5: (TS28, northern) PMID:10692437
- Hmox1: (TS26, western) PMID:37480265; (TS26, immunohistochemistry) PMID:37480265
- Hmox2 (heme oxygenase 2): (TS28, western) PMID:37480265; (TS26, western) PMID:37480265; 1 more
- Hmx2: (TS28, knock-in reporter) PMID:24194600
- Hnf1a: (TS23, RT-PCR) PMID:33737325; (TS22, RNA in situ) PMID:1685890; 5 more
- Hnf1aos1: (TS27, RT-PCR) PMID:29716997; (TS24, RT-PCR) PMID:29716997; 1 more
- Hnf1b: (TS23, RT-PCR) PMID:24003036; (TS23, RT-PCR) PMID:33737325; 18 more
- Hnf4a: (TS28, RNA in situ); (TS20, RNA in situ) PMID:7873404; 15 more
- Hnf4aos: (TS24, RT-PCR) PMID:29716997; (TS27, RT-PCR) PMID:29716997; 1 more
- Hnf4g: (TS28, RT-PCR) PMID:10786614; (TS23, RT-PCR) PMID:10786614
- Hnrnpa1: (TS28, western) PMID:28077597; (TS28, RT-PCR) PMID:28077597
- Hnrnpa2b1: (TS28, RT-PCR) PMID:28077597; (TS28, western) PMID:28077597
- Hnrnpab (heterogeneous nuclear ribonucleoprotein A/B): (TS28, knock-in reporter) PMID:24194600
- Hnrnpc: (TS28, knock-in reporter) PMID:24194600
- Hnrnpd: (TS28, western) PMID:11103939
- Hnrnpdl (heterogeneous nuclear ribonucleoprotein D-like): (TS22, RNA in situ) PMID:14681479
- Hnrnph1: (TS19, northern) PMID:11404082; (TS21, northern) PMID:11404082
- Hnrnpk: (TS28, northern) PMID:19170760; (TS28, northern) PMID:9185665
- Hnrnpl: (TS28, RT-PCR) PMID:37148985
- Hnrnpm: (TS28, RT-PCR) PMID:15112104
- Homer1: (TS22, RNA in situ) PMID:14681479
- Homer2: (TS28, RT-PCR) PMID:10493740
- Homez: (TS28, northern) PMID:12925734
- Hopx: (TS23, RNA in situ)
- Hoxa1: (TS28, northern) PMID:2891503
- Hoxa10: (TS23, RNA in situ) PMID:21267068; (TS23, RNA in situ) PMID:7700356; 6 more
- Hoxa11: (TS26, RT-PCR) PMID:20843830; (TS28, RT-PCR) PMID:7700356; 3 more
- Hoxa11os: (TS21, RT-PCR) PMID:16581055
- Hoxa13: (TS26, RNA in situ); (TS28, RNA in situ)
- Hoxa2 (homeobox A2): (TS22, RNA in situ) PMID:14681479; (TS28, RT-PCR); 2 more
- Hoxa3: (TS28, RT-PCR); (TS20, RNA in situ) PMID:2904354; 1 more
- Hoxa4 (homeobox A4): (TS23, RNA in situ) PMID:15042701; (TS23, RNA in situ) PMID:2576648; 6 more
- Hoxa5: (TS26, RNA in situ) PMID:2891502; (TS20, RNA in situ); 11 more
- Hoxa6: (TS20, RNA in situ) PMID:2575552; (TS20, RNA in situ); 1 more
- Hoxa7: (TS25, RNA in situ) PMID:15042701; (TS23, RNA in situ) PMID:15042701; 4 more
- Hoxa9: (TS28, northern) PMID:2891029; (TS28, northern) PMID:9524228; 7 more
- Hoxb2: (TS28, northern) PMID:1972280; (TS27, northern) PMID:1972280; 4 more
- Hoxb3: (TS24, RT-PCR) PMID:29716997; (TS20, RNA in situ) PMID:1582411; 6 more
- Hoxb3os: (TS27, RT-PCR) PMID:29716997; (TS28, RT-PCR) PMID:29716997; 1 more
- Hoxb4: (TS23, RNA in situ) PMID:21267068; (TS26, northern) PMID:2463210; 4 more
- Hoxb5: (TS26, RT-PCR) PMID:12527197; (TS26, RT-PCR) PMID:9108390; 17 more
- Hoxb6 (homeobox B6): (TS28, RNase protection) PMID:1935690; (TS23, RNA in situ) PMID:21267068; 5 more
- Hoxb7 (homeobox B7): (TS27, RT-PCR) PMID:9108390; (TS27, northern) PMID:8541217; 5 more
- Hoxb8: (TS20, RNA in situ) PMID:8096483
- Hoxb9: (TS20, RNA in situ) PMID:9013929; (TS23, RNA in situ) PMID:15042701; 2 more
- Hoxc10: (TS20, RNA in situ) PMID:1353983; (TS21, knock-in reporter) PMID:19623272; 2 more
- Hoxc12: (TS28, knock-in reporter) PMID:24194600
- Hoxc4: (TS20, RNA in situ) PMID:1363091
- Hoxc5: (TS20, RNA in situ) PMID:1976088; (TS28, RT-PCR) PMID:30348760
- Hoxc6: (TS20, RNA in situ); (TS20, RNA in situ) PMID:2458223; 4 more
- Hoxc8: (TS20, RNA in situ) PMID:2904354; (TS20, RNA in situ); 7 more
- Hoxc9: (TS20, RT-PCR) PMID:19998061; (TS28, northern) PMID:1723949; 7 more
- Hoxd1: (TS22, RNA in situ) PMID:11731253; (TS21, RNA in situ) PMID:11731253
- Hoxd10: (TS20, RNA in situ) PMID:15042701; (TS26, RNA in situ) PMID:9733096; 5 more
- Hoxd11: (TS28, RT-PCR) PMID:38692273; (TS23, RNA in situ) PMID:15042701; 8 more
- Hoxd12: (TS20, RNA in situ) PMID:1685889
- Hoxd3: (TS28, RT-PCR); (TS28, northern) PMID:8710855; 1 more
- Hoxd3os1: (TS27, RT-PCR) PMID:29716997; (TS28, RT-PCR) PMID:29716997; 1 more
- Hoxd4: (TS22, RNA in situ) PMID:14681479; (TS20, RNA in situ) PMID:2576400; 7 more
- Hoxd8: (TS20, RNA in situ) PMID:1982431; (TS23, RNA in situ) PMID:21267068; 1 more
- Hoxd9: (TS23, RNA in situ) PMID:21267068; (TS22, RNA in situ) PMID:2569970; 3 more
- Hp: (TS28, northern) PMID:9300815
- Hpgd: (TS23, RNA in situ) PMID:21386911; (TS23, RNA in situ); 1 more
- Hpgds (hematopoietic prostaglandin D synthase): (TS22, RNA in situ) PMID:14681479
- Hpn: (TS28, RNA in situ); (TS28, RNA in situ) PMID:12744720; 6 more
- Hprt1 (hypoxanthine phosphoribosyltransferase 1): (TS22, RNA in situ) PMID:14681479
- Hpse: (TS23, RT-PCR) PMID:20560210; (TS28, RT-PCR) PMID:20560210
- Hpse2: (TS28, RT-PCR) PMID:20560210; (TS23, RT-PCR) PMID:20560210; 2 more
- Hras: (TS22, RT-PCR) PMID:12589428; (TS19, RT-PCR) PMID:28117393; 6 more
- Hrc: (TS28, RT-PCR) PMID:15777620
- Hs3st3a1: (TS22, RNA in situ) PMID:14681479; (TS20, RNA in situ) PMID:32017326; 1 more
- Hs3st3b1: (TS21, RNA in situ); (TS23, RNA in situ) PMID:28705898; 1 more
- Hs6st1: (TS22, RNA in situ) PMID:14681479; (TS22, RNA in situ) PMID:15499561
- Hsd11b1: (TS22, RNA in situ) PMID:14681479
- Hsd11b2: (TS23, RNA in situ) PMID:21267068; (TS22, RNA in situ) PMID:14681479; 1 more
- Hsd17b1: (TS28, northern) PMID:9224647; (TS28, knock-in reporter) PMID:24194600
- Hsd17b10: (TS22, RNA in situ) PMID:14681479
- Hsd17b11: (TS28, knock-in reporter) PMID:24194600
- Hsd17b12: (TS22, RNA in situ) PMID:14681479
- Hsd17b2: (TS28, northern) PMID:9224647
- Hsd17b4: (TS28, northern) PMID:9224647
- Hsd17b8: (TS28, RT-PCR) PMID:15112104
- Hsd3b1: (TS22, RNA in situ) PMID:14681479
- Hsd3b5: (TS26, RNA in situ); (TS28, RNA in situ); 1 more
- Hsd3b6: (TS22, RNA in situ) PMID:14681479
- Hsf1: (TS28, knock-in reporter) PMID:24194600
- Hsf2: (TS28, knock-in reporter) PMID:24194600
- Hsf2bp: (TS28, RT-PCR) PMID:12466854
- Hsf4: (TS28, knock-in reporter) PMID:24194600
- Hsp90ab1: (TS28, northern) PMID:10654595
- Hsp90b1: (TS28, immunohistochemistry) PMID:20520781; (TS28, northern) PMID:11071917; 2 more
- Hspa13: (TS22, RNA in situ) PMID:12466854; (TS28, RT-PCR) PMID:12466854
- Hspa1a (heat shock protein family A (Hsp70) member 1A): (TS28, northern) PMID:3582732
- Hspa1l: (TS28, RT-PCR)
- Hspa4l: (TS21, RT-PCR) PMID:17431699; (TS28, RT-PCR) PMID:17431699; 1 more
- Hspa5: (TS28, immunohistochemistry) PMID:20520781; (TS28, northern) PMID:15459690; 1 more
- Hspb1: (TS28, knock-in reporter) PMID:24194600; (TS28, RT-PCR)
- Hspb2: (TS28, knock-in reporter) PMID:24194600
- Hspb7 (heat shock protein family B (small) member 7): (TS22, RNA in situ) PMID:14681479
- Hspbap1 (Hspb associated protein 1): (TS28, knock-in reporter) PMID:24194600
- Hspg2: (TS28, RT-PCR) PMID:9337134; (TS28, RT-PCR)
- Htr1a: (TS28, knock-in reporter) PMID:24194600
- Htr1b: (TS28, knock-in reporter) PMID:24194600; (TS28, RT-PCR)
- Htr1d: (TS28, RT-PCR)
- Htr1f: (TS28, knock-in reporter) PMID:24194600
- Htr2b: (TS28, RT-PCR); (TS28, RT-PCR) PMID:1426253
- Htr3a: (TS28, RT-PCR)
- Htr3b: (TS28, knock-in reporter) PMID:24194600
- Htr4: (TS28, RT-PCR)
- Htr5a: (TS28, RT-PCR)
- Htr7 (5-hydroxytryptamine (serotonin) receptor 7): (TS28, knock-in reporter) PMID:24194600; (TS28, RT-PCR)
- Htra2: (TS28, knock-in reporter) PMID:24194600
- Htra4: (TS28, RT-PCR) PMID:26353049
- Htt: (TS22, northern) PMID:8528205; (TS28, RT-PCR) PMID:15200234; 1 more
- Hunk: (TS22, RNA in situ) PMID:12466854; (TS28, RT-PCR) PMID:12466854
- Hus1: (TS28, northern) PMID:10395797
- Hyal1: (TS28, RT-PCR) PMID:18772348; (TS23, RNA in situ)
- Hyal2: (TS28, RT-PCR) PMID:18772348
- Hyal3: (TS28, RT-PCR) PMID:18772348
- Hyls1: (TS23, RNA in situ) PMID:15843405
- Iah1: (TS23, RNA in situ) PMID:21267068
- Iars1: (TS22, RNA in situ) PMID:14681479
- Iars2: (TS22, RNA in situ) PMID:14681479
- Ica1: (TS28, RT-PCR) PMID:8603775; (TS28, western) PMID:8603775; 2 more
- Ice2: (TS28, northern) PMID:11297529
- Icmt: (TS28, northern) PMID:12105862; (TS22, RNA in situ) PMID:14681479
- Icosl: (TS28, northern) PMID:11390480; (TS28, northern) PMID:10657606; 1 more
- Id1: (TS24, northern) PMID:1426618; (TS20, RNA in situ) PMID:8922523; 10 more
- Id2: (TS22, RNA in situ) PMID:8922523; (TS23, RNA in situ); 4 more
- Id3: (TS27, RNA in situ) PMID:7655079; (TS28, RT-PCR) PMID:8139914; 10 more
- Id4: (TS20, RNA in situ) PMID:8922523; (TS28, RT-PCR) PMID:8139914; 2 more
- Ide: (TS21, RNA in situ); (TS21, RNA in situ) PMID:21491542; 1 more
- Idh1: (TS28, western) PMID:25218477; (TS22, RNA in situ) PMID:14681479; 3 more
- Idh2: (TS28, RT-PCR); (TS28, knock-in reporter) PMID:24194600; 2 more
- Idh3a (isocitrate dehydrogenase 3 (NAD+) alpha): (TS26, RNA in situ); (TS22, RNA in situ) PMID:17626619; 1 more
- Idh3b (isocitrate dehydrogenase 3 (NAD+) beta): (TS22, RNA in situ) PMID:14681479; (TS22, RNA in situ) PMID:17626619
- Idh3g: (TS22, RNA in situ) PMID:17626619; (TS22, RNA in situ) PMID:14681479
- Idi1: (TS22, RNA in situ) PMID:14681479
- Ier3ip1: (TS23, RNA in situ) PMID:21267068
- Ier5l: (TS23, RNA in situ) PMID:21267068
- Ifi203: (TS26, RT-PCR) PMID:40247090
- Ifit1: (TS26, RNA in situ); (TS28, RNA in situ); 2 more
- Ifitm1: (TS21, knock-in reporter) PMID:23115618; (TS28, RT-PCR) PMID:18505827
- Ifitm2 (interferon induced transmembrane protein 2): (TS28, RT-PCR) PMID:18505827
- Ifitm3: (TS28, RT-PCR) PMID:18505827
- Ifitm5: (TS28, RT-PCR) PMID:18505827
- Ifitm6: (TS28, RT-PCR) PMID:18505827
- Ifnar1: (TS28, northern) PMID:12584606; (TS22, RNA in situ) PMID:12466854; 3 more
- Ifnar2: (TS28, northern) PMID:11154225; (TS28, RT-PCR) PMID:12466854; 1 more
- Ifng: (TS28, knock-in reporter) PMID:24194600
- Ifngr2: (TS22, RNA in situ) PMID:14681479; (TS22, RNA in situ) PMID:12466854; 1 more
- Ifnk: (TS28, knock-in reporter) PMID:24194600
- Ifrd1: (TS20, RNA in situ) PMID:9722946; (TS25, RNA in situ) PMID:9722946
- Ifrd2: (TS25, RNA in situ) PMID:9722946; (TS20, RNA in situ) PMID:9722946; 1 more
- Ift122: (TS23, RNA in situ) PMID:21267068
- Ift140: (TS28, RT-PCR) PMID:31238004; (TS23, knock-in reporter) PMID:23418020
- Ift172: (TS28, knock-in reporter) PMID:24194600
- Ift22: (TS28, knock-in reporter) PMID:24194600
- Ift38: (TS28, knock-in reporter) PMID:23351563; (TS28, RT-PCR) PMID:23351563
- Ift43: (TS28, knock-in reporter) PMID:24194600
- Ift46: (TS28, RT-PCR) PMID:25722189; (TS28, northern) PMID:17720815
- Ift70a2: (TS28, knock-in reporter) PMID:24194600
- Ift74: (TS28, knock-in reporter) PMID:24194600
- Ift88: (TS22, RT-PCR) PMID:33737325; (TS26, northern) PMID:8608416; 12 more
- Igdcc3: (TS21, RNA in situ); (TS28, northern) PMID:11486040; 1 more
- Igf1: (TS23, RNA in situ); (TS22, RNA in situ) PMID:14681479; 2 more
- Igf1r: (TS25, northern) PMID:8234298; (TS21, northern) PMID:8234298; 5 more
- Igf2: (TS26, RT-PCR) PMID:40247090; (TS26, RT-PCR) PMID:11861473; 13 more
- Igf2bp1: (TS20, RNA in situ) PMID:15998744; (TS28, western) PMID:21576258; 1 more
- Igf2bp2: (TS28, western) PMID:21576258
- Igf2r: (TS28, RT-PCR) PMID:25918552; (TS28, RT-PCR); 1 more
- Igfbp2: (TS28, northern) PMID:7529732; (TS21, RNA in situ)
- Igfbp3: (TS28, northern) PMID:7529732
- Igfbp4: (TS28, northern) PMID:7529732; (TS23, RNA in situ) PMID:28705898
- Igfbp5 (insulin-like growth factor binding protein 5): (TS28, northern) PMID:7529732
- Igfbp7: (TS21, RNA in situ); (TS28, knock-in reporter) PMID:24194600; 1 more
- Igfl3: (TS28, knock-in reporter) PMID:24194600
- Igh-V7183: (TS28, RT-PCR)
- Igk-J: (TS28, northern) PMID:9032278
- Igkc: (TS28, northern) PMID:9032278; (TS28, RT-PCR)
- Igsf11: (TS28, knock-in reporter) PMID:24194600
- Igsf21: (TS28, western) PMID:28864826
- Igsf5: (TS22, RNA in situ) PMID:14681479; (TS22, RNA in situ) PMID:12466854; 2 more
- Igsf8: (TS25, RNA in situ) PMID:12595239
- Igsf9: (TS23, RNA in situ) PMID:21267068
- Ihh: (TS28, northern) PMID:7916661; (TS28, northern) PMID:9079674; 11 more
- Iigp1: (TS23, RNA in situ) PMID:21267068; (TS22, RNA in situ) PMID:14681479
- Ikzf3: (TS28, knock-in reporter) PMID:24194600
- Ikzf5: (TS28, knock-in reporter) PMID:24194600
- Il10rb: (TS22, RNA in situ) PMID:14681479; (TS22, RNA in situ) PMID:12466854; 4 more
- Il11ra1: (TS28, nuclease S1) PMID:8662802; (TS28, RT-PCR) PMID:8973540; 2 more
- Il11ra2: (TS28, RT-PCR) PMID:8973540; (TS28, northern) PMID:8662802
- Il12rb2: (TS28, knock-in reporter) PMID:24194600
- Il13ra1: (TS23, RNA in situ) PMID:21267068
- Il13ra2: (TS28, northern) PMID:9725226; (TS28, RT-PCR) PMID:9725226
- Il15: (TS28, knock-in reporter) PMID:24194600
- Il17rd: (TS22, RNA in situ) PMID:22432025; (TS20, RT-PCR) PMID:22432025; 5 more
- Il1a: (TS28, knock-in reporter) PMID:24194600
- Il1b: (TS28, RT-PCR) PMID:20861081
- Il1rl1: (TS28, RNase protection) PMID:8131748
- Il20rb: (TS28, knock-in reporter) PMID:24194600
- Il24: (TS28, knock-in reporter) PMID:24194600
- Il2rg: (TS28, RT-PCR)
- Il33: (TS28, knock-in reporter) PMID:24194600
- Il34 (interleukin 34): (TS28, RT-PCR) PMID:20504948
- Il6: (TS28, knock-in reporter) PMID:24194600; (TS26, RT-PCR) PMID:35159350; 6 more
- Il6ra: (TS28, knock-in reporter) PMID:24194600
- Il6st: (TS28, knock-in reporter) PMID:24194600
- Il7: (TS28, RT-PCR) PMID:8873768
- Ilf2: (TS21, RNA in situ) PMID:11804788; (TS28, northern) PMID:11804788
- Ilf3: (TS21, RNA in situ) PMID:11804788
- Ilk: (TS28, knock-in reporter) PMID:24194600; (TS28, RT-PCR)
- Ilrun: (TS28, knock-in reporter) PMID:24194600
- Immt: (TS23, RNA in situ) PMID:21267068
- Impa1: (TS22, RNA in situ) PMID:14681479; (TS28, RNA in situ) PMID:23205734; 1 more
- Impa2: (TS28, RNA in situ) PMID:23205734; (TS28, western) PMID:23205734; 1 more
- Impact: (TS28, northern) PMID:9256468; (TS26, RT-PCR) PMID:32324833
- Impdh2: (TS22, RNA in situ) PMID:14681479
- Inava: (TS23, RNA in situ) PMID:21267068
- Inf2: (TS28, RT-PCR) PMID:26272686; (TS28, knock-in reporter) PMID:24194600
- Ing2: (TS28, knock-in reporter) PMID:24194600
- Inhba: (TS19, RT-PCR) PMID:15342483
- Inhbb: (TS23, northern) PMID:7619733; (TS28, knock-in reporter) PMID:24194600; 4 more
- Inhbc: (TS19, RT-PCR) PMID:15342483
- Inhbe: (TS19, RT-PCR) PMID:15342483
- Inip (INTS3 and NABP interacting protein): (TS23, RNA in situ) PMID:21267068
- Ino80 (INO80 complex subunit): (TS28, northern) PMID:26975355
- Ino80b: (TS28, knock-in reporter) PMID:24194600
- Ino80d: (TS28, knock-in reporter) PMID:24194600
- Inpp4a: (TS22, RNA in situ) PMID:14681479; (TS26, RNA in situ)
- Inpp5a: (TS28, RT-PCR) PMID:26051944
- Inpp5b: (TS28, northern) PMID:9593760
- Inpp5e: (TS28, knock-in reporter) PMID:24194600
- Inpp5f: (TS28, northern) PMID:15964807
- Inppl1: (TS23, RT-PCR) PMID:10610720; (TS28, RT-PCR) PMID:10610720
- Insc: (TS28, RT-PCR) PMID:31202927
- Insl5: (TS28, RT-PCR) PMID:27069866
- Insl6: (TS28, RT-PCR) PMID:19520787
- Insm2: (TS28, northern) PMID:21343251
- Ints10: (TS20, RNA in situ); (TS28, knock-in reporter) PMID:24194600
- Ints12: (TS28, knock-in reporter) PMID:24194600
- Ints15: (TS23, RNA in situ) PMID:21267068
- Ints6: (TS28, RT-PCR) PMID:41507385
- Intu: (TS28, western) PMID:20067783
- Invs: (TS26, RT-PCR) PMID:20843830; (TS23, RT-PCR) PMID:33737325; 8 more
- Ip6k1: (TS22, RNA in situ) PMID:14681479
- Ip6k2: (TS22, RNA in situ) PMID:14681479
- Ipo8: (TS28, knock-in reporter) PMID:24194600
- Ipp: (TS28, knock-in reporter) PMID:24194600
- Ippk: (TS22, RNA in situ) PMID:14681479; (TS28, knock-in reporter) PMID:24194600
- Iqcb1: (TS28, western) PMID:15723066
- Iqgap1: (TS23, RNA in situ) PMID:21267068; (TS28, northern) PMID:15457341
- Iqgap2: (TS23, RNA in situ) PMID:21267068; (TS21, RNA in situ); 2 more
- Irak1: (TS28, northern) PMID:8663605
- Irak1bp1: (TS28, northern) PMID:11096118
- Irak2: (TS28, knock-in reporter) PMID:24194600
- Ireb2: (TS28, RT-PCR) PMID:23135277
- Irf6: (TS28, RT-PCR) PMID:21574244
- Irf8: (TS28, knock-in reporter) PMID:24194600
- Irf9: (TS28, RT-PCR)
- Irgm1: (TS28, RT-PCR)
- Irs1: (TS28, RT-PCR)
- Irs2: (TS27, RT-PCR) PMID:16565260; (TS26, RT-PCR) PMID:16565260; 1 more
- Irs3: (TS28, northern) PMID:9348224
- Irs4: (TS28, RT-PCR) PMID:10067860
- Irx1: (TS23, RNA in situ) PMID:21267068; (TS23, RNA in situ); 3 more
- Irx2: (TS22, RNA in situ) PMID:14681479; (TS23, RNA in situ) PMID:21267068; 1 more
- Irx3: (TS21, RNA in situ) PMID:11520674; (TS19, RT-PCR) PMID:23616926; 3 more
- Isca1: (TS28, knock-in reporter) PMID:24194600
- Isg20l2: (TS23, RNA in situ) PMID:21267068
- Islr2 (immunoglobulin superfamily containing leucine-rich repeat 2): (TS28, RT-PCR) PMID:19123979; (TS21, RNA in situ)
- Ism1: (TS28, RT-PCR) PMID:24675886; (TS23, RNA in situ) PMID:21267068; 1 more
- Itch: (TS28, knock-in reporter) PMID:24194600
- Itga10: (TS28, RT-PCR) PMID:11731273
- Itga2: (TS28, knock-in reporter) PMID:24194600; (TS28, RT-PCR)
- Itga3: (TS26, RNA in situ); (TS22, RNA in situ) PMID:14681479; 2 more
- Itga4: (TS28, RT-PCR); (TS21, RNA in situ); 1 more
- Itga5: (TS22, northern) PMID:8821033; (TS28, RT-PCR); 1 more
- Itga6: (TS28, RT-PCR); (TS26, northern) PMID:9013328; 10 more
- Itga7: (TS28, RT-PCR); (TS28, RNA in situ); 1 more
- Itga8: (TS28, knock-in reporter) PMID:24194600; (TS20, RT-PCR) PMID:22432025; 5 more
- Itga9: (TS23, RNA in situ); (TS23, RNA in situ) PMID:21386911; 2 more
- Itgb1: (TS19, immunohistochemistry) PMID:9013328; (TS22, RT-PCR) PMID:9013328; 4 more
- Itgb2: (TS28, RT-PCR) PMID:12466854; (TS28, RT-PCR)
- Itgb3: (TS22, northern) PMID:8821033; (TS24, northern) PMID:8821033
- Itgb4: (TS28, RT-PCR); (TS22, immunohistochemistry) PMID:11784011; 1 more
- Itgb5 (integrin beta 5): (TS24, northern) PMID:8821033; (TS28, northern) PMID:11936189; 2 more
- Itgb6: (TS22, RT-PCR) PMID:11095652; (TS19, RT-PCR) PMID:11095652; 4 more
- Itgb7: (TS20, RNA in situ)
- Itgb8: (TS28, knock-in reporter) PMID:24194600
- Itih4: (TS28, RT-PCR) PMID:15939374
- Itih5 (inter-alpha-trypsin inhibitor, heavy chain 5): (TS21, RNA in situ)
- Itln1: (TS28, RT-PCR) PMID:15222482
- Itm2c: (TS20, RNA in situ) PMID:15998744
- Itpa: (TS22, RNA in situ) PMID:14681479
- Itpk1: (TS22, RNA in situ) PMID:14681479
- Itpkb: (TS22, RNA in situ) PMID:14681479
- Itpr1: (TS22, RNA in situ) PMID:9986730
- Itsn1: (TS22, RNA in situ) PMID:14681479; (TS28, RT-PCR) PMID:12466854
- Itsn2: (TS28, knock-in reporter) PMID:24194600
- Ivd (isovaleryl coenzyme A dehydrogenase): (TS22, RNA in situ) PMID:14681479; (TS28, knock-in reporter) PMID:24194600
- Ivl: (TS28, knock-in reporter) PMID:24194600
- Ivns1abp: (TS23, RNA in situ) PMID:21267068
- Iws1: (TS28, immunohistochemistry) PMID:30208029; (TS28, RT-PCR) PMID:30208029
- Izumo1r: (TS28, RT-PCR) PMID:11111049; (TS28, knock-in reporter) PMID:24194600
- Jade1: (TS23, knock-in reporter) PMID:14612400
- Jade3: (TS22, RNA in situ) PMID:14681479
- Jag1: (TS19, RT-PCR) PMID:22432025; (TS20, RT-PCR) PMID:22432025; 9 more
- Jag2: (TS28, northern) PMID:9315665; (TS28, knock-in reporter) PMID:24194600; 1 more
- Jak1: (TS28, RT-PCR)
- Jak2: (TS28, RT-PCR)
- Jak3: (TS28, RT-PCR)
- Jam2: (TS28, knock-in reporter) PMID:24194600; (TS28, RT-PCR) PMID:12466854; 1 more
- Jam3: (TS28, knock-in reporter) PMID:24194600; (TS28, RT-PCR) PMID:16914739
- Jarid2 (jumonji and AT-rich interaction domain containing 2): (TS22, RNA in situ) PMID:14681479
- Jazf1: (TS28, knock-in reporter) PMID:24194600
- Jdp2: (TS28, northern) PMID:11231009
- Jmjd6: (TS28, RT-PCR) PMID:18564434; (TS24, RNA in situ) PMID:14645847
- Jmjd7: (TS22, RNA in situ) PMID:14681479
- Jmjd8: (TS28, knock-in reporter) PMID:24194600
- Jph1: (TS28, northern) PMID:10949023
- Jph2: (TS28, northern) PMID:10949023
- Jpt1: (TS28, northern) PMID:9271675
- Jtb: (TS20, RNA in situ) PMID:41155247; (TS21, RNA in situ) PMID:41155247
- Jun: (TS22, RNA in situ) PMID:14681479
- Junb: (TS28, knock-in reporter) PMID:24194600
- Jund: (TS28, RT-PCR)
- Jup: (TS28, knock-in reporter) PMID:24194600; (TS28, RT-PCR); 1 more
- Kank1: (TS28, RNA in situ); (TS26, RNA in situ)
- Kank3: (TS28, RT-PCR) PMID:15112104
- Kank4: (TS23, RNA in situ) PMID:28705898
- Kap: (TS26, RT-PCR) PMID:40247090; (TS28, RT-PCR)
- Kars1: (TS22, RNA in situ) PMID:14681479
- Kat2a: (TS28, RT-PCR) PMID:9742083; (TS28, northern) PMID:9742083
- Kat2b: (TS28, northern) PMID:9742083
- Kat5: (TS28, northern) PMID:12036595; (TS28, northern) PMID:17517537
- Kat6b: (TS28, northern) PMID:10821753
- Kat8: (TS28, northern) PMID:17517537
- Katna1: (TS28, RT-PCR) PMID:30448058
- Katnal1 (katanin p60 subunit A-like 1): (TS28, RT-PCR) PMID:30448058; (TS28, RT-PCR) PMID:22654668
- Katnb1: (TS28, knock-in reporter) PMID:24194600
- Kbtbd4: (TS23, RNA in situ) PMID:21267068
- Kcmf1: (TS28, northern) PMID:12810064; (TS28, RT-PCR) PMID:18603407
- Kcna1: (TS28, knock-in reporter) PMID:24194600
- Kcnab2: (TS28, RT-PCR)
- Kcnb1 (potassium voltage gated channel, Shab-related subfamily, member 1): (TS28, knock-in reporter) PMID:24194600
- Kcnb2: (TS28, RT-PCR) PMID:18603407
- Kcnc1: (TS28, RT-PCR) PMID:18603407
- Kcnc2: (TS28, knock-in reporter) PMID:24194600
- Kcnd2: (TS23, RNA in situ) PMID:21267068; (TS26, RNA in situ)
- Kcne1: (TS28, RT-PCR) PMID:12466854; (TS23, northern) PMID:7943198; 3 more
- Kcnh1: (TS28, RT-PCR)
- Kcnh3: (TS28, knock-in reporter) PMID:24194600
- Kcnh5: (TS28, RT-PCR)
- Kcnip2: (TS28, RT-PCR) PMID:16112838
- Kcnip3: (TS28, RT-PCR) PMID:16112838
- Kcnj1: (TS23, RT-PCR) PMID:33737325; (TS23, RNA in situ); 5 more
- Kcnj10 (potassium inwardly-rectifying channel, subfamily J, member 10): (TS28, knock-in reporter) PMID:24194600
- Kcnj13: (TS28, knock-in reporter) PMID:24194600
- Kcnj15: (TS28, RNA in situ); (TS26, RNA in situ); 2 more
- Kcnj16: (TS26, RNA in situ)
- Kcnj2: (TS28, RT-PCR)
- Kcnj5: (TS28, RT-PCR); (TS28, northern) PMID:9073506
- Kcnj6 (potassium inwardly-rectifying channel, subfamily J, member 6): (TS28, RT-PCR)
- Kcnj8: (TS21, RNA in situ)
- Kcnk1: (TS28, northern) PMID:9559671; (TS26, RNA in situ); 1 more
- Kcnk7: (TS28, RT-PCR) PMID:10206991
- Kcnma1: (TS28, RT-PCR) PMID:16081418; (TS28, RT-PCR)
- Kcnn4: (TS27, RNA in situ); (TS23, RNA in situ) PMID:28705898
- Kcnq1: (TS21, RT-PCR) PMID:9467008; (TS24, northern) PMID:9467008; 10 more
- Kcnq4: (TS28, RT-PCR) PMID:16207888
- Kcnt1: (TS23, RNA in situ) PMID:21267068
- Kctd12: (TS28, northern) PMID:15357420
- Kctd13: (TS23, RNA in situ) PMID:36196997
- Kdg4: (TS28, RT-PCR) PMID:32987154

Identifier: EMAPA:17373
Parent terms: is a organ; part of urinary system
Child terms with annotated genes: metanephric mesenchyme (1186); primitive collecting duct (1344); renal pelvis (372); renal cortex (2616); nephrogenic interstitium (152); early nephron (1143); renal calyx (293); renal capsule (71); renal medulla (803); cap mesenchyme (1049); pretubular aggregate (84); renal vesicle (193); comma-shaped body (168); ureteric trunk (1131); nephrogenic zone (1502); s-shaped body (370); capillary loop renal corpuscle (172); renal tubule (779); developing vasculature of metanephros (23); collecting duct (1425); stage IV immature nephron (847); mature nephron (862); renal interstitium (1299); renal capillary (44); renal small blood vessel (97); metanephros epithelium (205); metanephros glomerular epithelium (2); nephron (1231); renal corpuscle (32); metanephros parietal epithelium (45); metanephros visceral epithelium (140); mesenchyme of metanephros (269); renal lymphatic (6)
